UDP-N-acetylglucosamine metabolic process
Xenopus tropicalis, Gene Ontology annotations

The chemical reactions and pathways involving UDP-N-acetylglucosamine, a substance composed of N-acetylglucosamine, a common structural unit of oligosaccharides, in glycosidic linkage with uridine diphosphate.

Identifier: GO:0006047
Synonyms: UDP-N-acetylglucosamine metabolism
Parent terms: is a amino sugar metabolic process; is a nucleotide-sugar metabolic process
Child terms with annotated genes: UDP-N-acetylglucosamine biosynthetic process (6)
Aspect: biological process
Evidence codes: IBA biological aspect of ancestor; IEA electronic annotation

Genes annotated directly (2):
- b4galnt2 (beta-1,4-N-acetyl-galactosaminyl transferase 2): involved in, IBA
- gne (glucosamine (UDP-N-acetyl)-2-epimerase/N-acetylmannosamine kinase): acts upstream of or within, IEA

Further genes annotated to more specific terms (6):
gfpt1, gfpt2, gnpnat1, pgm3, uap1, uap1l1
